Organism: Mus musculus
Source: MSigDB 2026.2.Mm, GO biological process

Members (259):
Gm5478 Dsp Krt72 Csta2 Extl3 Jag2 Tgfb2 Minar2 Rock2 Sprr1b Sharpin Rock1 Alox8 Kcnq1 Wnt5a Slc39a2 Tecta Mafb Krt78 Rhbdf2 Krt80 Slc4a7 Kdf1 Sprr2e Foxc1
Krt71 Sfn Tfap2c Ivl Zfp36l1 Gak Slitrk6 Fa2h Evpl Krt6a Alg10 Smarca4 Errfi1 Sod1 Gdf3 Ripor2 Krt77 Hoxa7 Exph5 Mcoln3 Yap1 Ptgs1 Klf7 Macroh2a1 Bcl11b
Grhl2 Cops3 Sprr5 Shoc2 Asah1 Krt2 Ptprq Fam3c Rest Hes5 Il17a Mycl Sav1 Pcdh15 Krt36 Dlx3 Plec Pls1 Cd109 Palld Pax6 Cdh3 Csta1 Ush2a Pdzd7
Stfa1 Clic6 Krt7 Krt73 Krt15 Sprr2f Srsf6 Scrib Esrp1 Ift22 Pou3f1 Cdkn2a Wnt16 Cdkn1a Irf6 Dsg1b Krt16 Gli2 Il1a Grxcr2 Dsg1c Pafah1b1 Cdsn Cyp26b1 Krt1
Grhl1 Cstdc6 Myo6 Stfa3 Sprr2b Mir450b Acer1 Krtap6-3 Hey2 Krt81 Hdac1 Tmc1 Sprr2h Anxa1 Msx2 Spink5 Strc Tfap2a Cstdc5 Foxi3 Sprr2d Dsg4 Ppp3ca Lhfpl5 Krt76
Etv4 Foxn1 Ush1c Sfrp4 Bcr Opn3 Slc44a4 Myo3a Keap1 Ift27 Med1 Ovol1 Pkp1 Ptch1 Pou4f3 Klf4 Krtap6-5 Rbpj Scel Tmem79 Macroh2a2 Map2k1 Reg3a Fosl2 Krt6b
Tgm1 Trp63 Ercc2 Hdac2 Stk4 Sprr1a Nfkbiz Gabrb2 Cstdc4 Kcnma1 Wdpcp Krt83 Hes1 Sprr2k Clrn1 Ift74 Gabrb3 Gabra5 Myo3b Krt75 Epha2 Sult2b1 Lats1 Ezh2 Numa1
Krt10 Gata6 St14 Lamc1 Krt87 Notch1 Bmp4 Mafg Psap Ovol2 Sprr2i Mir96 Gfi1 Grxcr1 Ptgs2 Ovol3 Nherf1 Mycn Cux1 Tgm3 Pou2f3 Hey1 Erbin Ankrd24 Whrn
Ugcg Stfa2 Ptch2 Dnase1l2 Tmem132e Pnpla1 Casp3 Dll1 Prkch Reg3g Cdh23 Tomt Loricrin Krt82 Ercc3 Krt14 Madcam1 Krt17 Clrn2 Atoh1 Tprn Dsg1a Cyp27b1 Elmod3 Gprc5d
Atp2b2 Casp14 Ncoa3 Clic4 Zfp36 Sgpp1 Krt5 Vdr Clic5 Intu Flnb Gli1 Gsdma3 Ubn1 Tsg101 Rac1 Krt84 Sec24b Krt85 Krt79 Cers3 Krt4 Fgfr1 Abca12 Krt86
Maff Stfa2l1 Csta3 Krt90 Myo7a Txnip Lats2 Jag1 Triobp

Set: GOBP_EPIDERMAL_CELL_DIFFERENTIATION
epidermal cell differentiation
Exact source: GO:0009913
